Organism: Homo sapiens
Source: Enrichr library Virus-Host PPI P-HIPSTer 2020
Set type: human proteins that interact, or are predicted to interact, with a virus or viral protein
Resource: http://phipster.org/

Genes (25):
APP TIMD4 YWHAG CD101 CSMD1 CD8A LAMA2 YWHAE STAT1 YWHAQ YWHAB SVEP1 YWHAZ CSMD3 SELP SRC ICAM1 C4BPA GRB2 IGSF3 ESR1 CD46 NPM1 FN1 CD55

Set: Rhinovirus B14 1B (VP2)
